Organism: Danio rerio
Source: FishEnrichr library Phenotype GeneRIF Predicted zscore
Set type: genes predicted for the term from their co-expression with genes already linked to it

Genes (75):
- fbn3 (fibrillin 3)
- cdon (cell adhesion associated, oncogene regulated)
- fgfr2 (fibroblast growth factor receptor 2)
- tbx2b (T-box transcription factor 2b)
- ephb4b (eph receptor B4b)
- ephb4a (eph receptor B4a)
- pcdh18b (protocadherin 18b)
- mmp14a (matrix metallopeptidase 14a (membrane-inserted))
- arf1 (ARF GTPase 1)
- yap1 (Yes1 associated transcriptional regulator)
- rab11a (RAB11a, member RAS oncogene family)
- wls (Wnt ligand secretion mediator)
- col4a6 (collagen, type IV, alpha 6)
- dld (deltaD)
- dlx3b (distal-less homeobox 3b)
- ism1 (isthmin 1)
- six3b (SIX homeobox 3b)
- akt2 (AKT serine/threonine kinase 2)
- pard6gb (par-6 family cell polarity regulator gamma b)
- lamb1a (laminin subunit beta 1a)
- tfap2a (transcription factor AP-2 alpha)
- fzd2 (frizzled class receptor 2)
- gpc4 (glypican 4)
- sp9 (sp9 transcription factor)
- col1a1b (collagen, type I, alpha 1b)
- smarcc1a (SWI/SNF related BAF chromatin remodeling complex subunit C1a)
- sox9a (SRY-box transcription factor 9a)
- net1 (neuroepithelial cell transforming 1)
- ackr3b (atypical chemokine receptor 3b)
- sox5 (SRY-box transcription factor 5)
- ajuba (ajuba LIM protein)
- and1 (actinodin1)
- frem3 (Fras1 related extracellular matrix 3)
- itgav (integrin subunit alpha V)
- fgfr1a (fibroblast growth factor receptor 1a)
- sparc (secreted protein, acidic, cysteine-rich (osteonectin))
- csnk1da (casein kinase 1, delta a)
- plod1a (procollagen-lysine, 2-oxoglutarate 5-dioxygenase 1a)
- cd2ap (CD2 associated protein)
- jam3b (junctional adhesion molecule 3b)
- klf6a (KLF transcription factor 6a)
- gli2a (GLI family zinc finger 2a)
- hmcn2 (hemicentin 2)
- ybx1 (Y box binding protein 1)
- notch3 (notch receptor 3)
- myh10 (myosin, heavy chain 10, non-muscle)
- vangl2 (VANGL planar cell polarity protein 2)
- ewsr1a (EWS RNA binding protein 1a)
- fzd7a (frizzled class receptor 7a)
- lum (lumican)
- hey1 (hes related family bHLH transcription factor with YRPW motif 1)
- and2 (actinodin2)
- smo (smoothened, frizzled class receptor)
- enc3 (ectodermal-neural cortex 3)
- sulf1 (sulfatase 1)
- krt8 (keratin 8)
- itga8 (integrin subunit alpha 8)
- angptl2b (angiopoietin like 2b)
- amotl2a (angiomotin like 2a)
- gli2b (GLI family zinc finger 2b)
- dusp6 (dual specificity phosphatase 6)
- mmp14b (matrix metallopeptidase 14b (membrane-inserted))
- col1a1a (collagen, type I, alpha 1a)
- smarca4a (SWI/SNF related BAF chromatin remodeling complex subunit ATPase 4a)
- alcamb (activated leukocyte cell adhesion molecule b)
- ndrg1b (N-myc downstream regulated 1b)
- wnt5b (wingless-type MMTV integration site family, member 5b)
- lfng (LFNG O-fucosylpeptide 3-beta-N-acetylglucosaminyltransferase)
- cemip2 (cell migration inducing hyaluronidase 2)
- boc (BOC cell adhesion associated, oncogene regulated)
- col4a5 (collagen type IV alpha 5 chain)
- col18a1a (collagen type XVIII alpha 1 chain a)
- frem1b (Fras1 related extracellular matrix 1b)
- znf503 (zinc finger protein 503)
- ptch2 (patched 2)

Gene set: cell-cell junction organization
